Lumbricus rubellus: curated Gene Ontology annotations
Source: UniProt-GOA
Evidence codes: ISS sequence or structural similarity; ND no data

cellular_component (cellular component, GO:0005575)
- P83298 (Fibrinolytic enzyme, isozyme C): is active in, ND

cytoplasm (cellular component, GO:0005737)
- RPS23 (Small ribosomal subunit protein uS12): located in, ISS

cytosolic small ribosomal subunit (cellular component, GO:0022627)
- RPS23: part of, ISS

rough endoplasmic reticulum (cellular component, GO:0005791)
- RPS23: located in, ISS

cytoplasmic translation (biological process, GO:0002181)
- RPS23: involved in, ISS

ATP hydrolysis activity (molecular function, GO:0016887)
- P91754 (Actin): enables, ISS
